GO term: positive regulation of mRNA catabolic process
Species: Xenopus laevis
Database: Gene Ontology annotations
Description: Any process that increases the rate, frequency, or extent of a mRNA catabolic process, the chemical reactions and pathways resulting in the breakdown of RNA, ribonucleic acid, one of the two main type of nucleic acid, consisting of a long, unbranched macromolecule formed from ribonucleotides joined in 3',5'-phosphodiester linkage.
Identifier: GO:0061014
Parent terms: is a positive regulation of catabolic process; is a regulation of mRNA catabolic process; is a positive regulation of mRNA metabolic process
Regulates: positively regulates mRNA catabolic process
Child terms with annotated genes: positive regulation of nuclear-transcribed mRNA poly(A) tail shortening (4); mRNA destabilization (40); positive regulation of nuclear-transcribed mRNA catabolic process, deadenylation-dependent decay (12)
Aspect: biological process
Evidence codes: ISS sequence or structural similarity

Genes annotated directly (2):
- rc3h1.L (ring finger and CCCH-type domains 1 L homeolog): acts upstream of or within, ISS
- gtpbp1.S (GTP binding protein 1 S homeolog): acts upstream of or within, ISS

Further genes annotated to more specific terms (41):
- ago2.L (argonaute 2, RISC catalytic component L homeolog)
- ago2.S (argonaute 2, RISC catalytic component S homeolog)
- alkbh5.L (alkB homolog 5, RNA demethylase L homeolog)
- cnot7.S (CCR4-NOT transcription complex subunit 7 S homeolog)
- dcp1a.L (decapping mRNA 1A L homeolog)
- dcp1a.S (decapping mRNA 1A S homeolog)
- dcp1b.L (decapping mRNA 1B L homeolog)
- dcp1b.S (decapping mRNA 1B S homeolog)
- dcp2.L (decapping mRNA 2 L homeolog)
- dcp2.S (decapping mRNA 2 S homeolog)
- dcps.L (decapping enzyme, scavenger L homeolog)
- dis3l2.L (DIS3 like 3'-5' exoribonuclease 2 L homeolog)
- dis3l2.S (DIS3 like 3'-5' exoribonuclease 2 S homeolog)
- fto.L (FTO alpha-ketoglutarate dependent dioxygenase L homeolog)
- fxr1.L (FMR1 autosomal homolog 1 L homeolog)
- fxr1.S (FMR1 autosomal homolog 1 S homeolog)
- mettl14.L (methyltransferase 14, N6-adenosine-methyltransferase non-catalytic subunit L homeolog)
- mettl16.L (methyltransferase 16, RNA N6-adenosine L homeolog)
- pabpc1.L (poly(A) binding protein, cytoplasmic 1 L homeolog)
- pabpc1.S (poly(A) binding protein, cytoplasmic 1 S homeolog)
- pan3.L (poly(A) specific ribonuclease subunit PAN3 L homeolog)
- pan3.S (poly(A) specific ribonuclease subunit PAN3 S homeolog)
- patl1.L (protein associated with topoisomerase II homolog 1 L homeolog)
- patl2.L (protein associated with topoisomerase II homolog 2 L homeolog)
- rbm24.L (RNA binding motif protein 24 L homeolog)
- rbm24.S (RNA binding motif protein 24 S homeolog)
- tut7.L (terminal uridylyl transferase 7 L homeolog)
- XB5726464.S (provisional ortholog of ZFP36 ring finger protein like 1 S homeolog)
- ythdf1.L (YTH N6-methyladenosine RNA binding protein F1 L homeolog)
- ythdf1.S (YTH N6-methyladenosine RNA binding protein F1 S homeolog)
- ythdf2.L (YTH N6-methyladenosine RNA binding protein F2 L homeolog)
- ythdf2.S (YTH N6-methyladenosine RNA binding protein F2 S homeolog)
- ythdf3.L (YTH N6-methyladenosine RNA binding protein F3 L homeolog)
- ythdf3.S (YTH N6-methyladenosine RNA binding protein F3 S homeolog)
- zfp36.L (ZFP36 ring finger protein L homeolog)
- zfp36l1.L (ZFP36 ring finger protein-like 1 L homeolog)
- zfp36l1.S (ZFP36 ring finger protein-like 1 S homeolog)
- zfp36l2.2.L (zinc finger protein 36, C3H type-like 2, gene 2 L homeolog)
- zfp36l2.L (ZFP36 ring finger protein-like 2 L homeolog)
- zfp36l2.S (ZFP36 ring finger protein-like 2 S homeolog)
- zfp36l2l.S (ZFP36 ring finger protein like 2 like gene 1 S homeolog)
